# resistance to chemicals: decreased (CCCP)

Organism: Saccharomyces cerevisiae S288C
Source: Saccharomyces Genome Database phenotype annotations

Genes whose perturbation gives this phenotype (2):
- AIM32 (Aim32p): null, classical genetics, growth sensitivity in the presence of a disk saturated with the uncoupler PMID:34461091; reduction of function, classical genetics, growth sensitivity in the presence of a disk saturated with the uncoupler PMID:34461091
- PET9 (ADP/ATP carrier protein PET9): dominant negative, classical genetics PMID:18809618

Parent terms: is a resistance to chemicals: decreased
